# large ribosomal subunit rRNA binding

Organism: Danio rerio
Source: Gene Ontology annotations
Aspect: molecular function
Evidence codes: IBA biological aspect of ancestor

Binding to large ribosomal subunit RNA (LSU rRNA), a constituent of the large ribosomal subunit. In S. cerevisiae, this is the 25S rRNA.

Genes annotated directly: enables, IBA (4):
bop1 pes1 rpl23 rplp0

Identifier: GO:0070180
Synonyms: 25S rRNA binding; LSU rRNA binding
Parent terms: is a rRNA binding
